Transcription factor: PAX2 (paired box 2)
Species: Homo sapiens
Database: ChEA3 tissue library, urinary
Content: genes co-expressed with the factor in samples of this tissue

Co-expressed genes (300):
HOXB5, REC8, HOXD9, UNCX, ZSCAN1, TSPOAP1, COL9A2, ARHGAP33, AC009336.19, FBN3, B4GALNT4, PLPPR3, MIB2, C20orf96, ANO8, HOXC6, SIX5, PTOV1, PABPN1, MMP23B, CDH24, UBALD1, HOXD4, HEXD, HOXC5,
HOXB6, HOXD10, CRTC1, FGF17, CNTFR, ECEL1, PTMS, SLC22A17, SSBP3, RHPN1, AKAP8L, ST8SIA2, EYA1, CCDC154, COL13A1, TRPM5, SIX2, EVL, HOXA5, PCBP4, SPPL2B, AGER, GPR173, MATCAP1, PIANP,
HOXC10, HOXC4, TMEM178A, ATN1, SCX, SHISA8, NR2F1, TRABD2B, GABBR1, NNAT, ATAT1, SRF, PCED1A, COL26A1, EFS, PLA2G4B, DTX3, SLIT1, MDK, IP6K2, SYNGAP1, RTL5, PLEKHG4B, SHC2, COL9A1,
MAGED4B, MEX3A, PRSS50, SHD, ROR2, DMPK, PRR36, SPSB3, CDK10, TSC2, CCDC74B, JUND, CDH20, COL2A1, MEOX1, ELAVL4, NUP58P1, EBF4, ZSCAN18, AUTS2, TEAD2, GIGYF1, SOBP, TTC28, CASP9,
RP11-213G2.5, HOXC8, BRSK1, YJU2B, BAHCC1, ATXN7L2, RP11-57G22.1, C1QTNF4, GAL3ST3, SMO, KCNN1, IZUMO4, GTF2IRD1, PLEKHG2, HOXA3, SEMA6C, PCDHGC3, ULK1, NOVA1, ATG4B, CROCC, ITGA8, PRRT2, DLG4, PACS2,
LRCH4, AL513523.1, AL513523.2, TNFRSF25, LYPD1, PHF1, HOXA4, RP11-231C14.4, BMPER, BGLAP, FIZ1, CLASRP, LPAR2, H2BW2, SMARCD3, WASH2P, OR51A7, SH2B1, CACNA1H, OR51A3P, SEPTIN6, DENND6B, SSBP4, MSI1, DISP3,
RP11-129O7.2, HIP1R, KLHL14, KNDC1, SOCS5P2, SCNN1D, ETV4, MYO15B, RP11-1212A22.4, HOXC9, BCL7A, FAM193B, CCDC88C, CHRNA7, UNK, HOXB3, ZNF362, UNC5C, CTD-2521M24.13, HOXD11, LUC7L3, NPIPB11, NR2F2, DMRT3, APBB3,
OR52R1, RP11-524C21.1, CPAMD8, CHKB, CTXN1, ZNF423, EMID1, GNB3, B4GALNT3, ZNF467, OR6V1, LUC7L, COL11A2, ADGRL1, PCDH15, C2CD4C, ERF, DDAH2, TCF7L1, STOX2, KCNH2, NPIPA1, NAB2, IFT140, CYTH2,
BOC, UPF3A, FO538757.1, ZBTB46, PILRB, KB-1269D1.8, GRIK5, FOXC2, ABCA2, KDM2B, FTH1P6, WT1, NPAS4, WASH3P, MAP2K7, SNRNP70, IL11RA, ZNF827, LENG8, RNF44, EGFL8, SPSB4, RP11-407N8.4, AC138969.4, PI4KAP2,
SAMD11, NPIPP1, HOXA2, ZNF385C, RAB11B, DNM1, NFATC4, WASF3, MRPS21P7, PPP1R12C, ITM2C, MEF2B, USP42, RCOR2, INTS15, IQCN, FAM156B, UBXN11, LRRIQ1, GDNF, CCT8L1P, CHST1, RRP7BP, CITED1, ZNF517,
MZF1, LRRC4B, CHRNA1, ELFN1, PKDCC, RP11-129I12.3, MAMDC4, SLC32A1, TMEM100, ARGLU1, WDR6, TGIF2, UNC5B, ADAMTS10, ZMAT4, CES5AP1, ZNF821, RING1, MBD6, RARA, CACNB3, SELENOV, PCGF2, CENPT, CACNB1,
SLC25A29, WASHC1, ADAMTS13, MPHOSPH8, CDH15, PALM, ST6GALNAC4P1, HOXD3, MAPK8IP1, H1-10, RSPO1, RP11-440D17.2, CCNL2, CTD-3018O17.5, NLGN2, RP11-261B23.2, ELOBP4, DBN1, NPIPA7, SLC29A2, CEP164, TTC24, RHOT2, CTC-563A5.4, AC139712.2
